palm
Homo sapiens, Harmonizome dataset GeneRIF Biological Term Annotations

paralemmin. This gene encodes a member of the paralemmin protein family. The product of this gene is a prenylated and palmitoylated phosphoprotein that associates with the cytoplasmic face of plasma membranes and is implicated in plasma membrane dynamics in neurons and other cell types. Several alternatively spliced transcript variants have been identified, but the full-length nature of only two transcript variants has been determined. [provided by RefSeq, Jul 2008] (NCBI Entrez Gene Database, 5064)

Set type: biological term
Association: gene-biological term associations from literature-supported statements describing functions of genes
Measurement: association by literature curation

Genes (4):
- ADAM33 (ADAM metallopeptidase domain 33)
- ASIC1 (acid sensing ion channel subunit 1)
- CKAP4 (cytoskeleton associated protein 4)
- EGF (epidermal growth factor)
